Organism: Homo sapiens
Source: Enrichr library ARCHS4 TFs Coexp
Set type: genes whose expression correlates most with the named gene across public RNA-seq samples
Resource: http://amp.pharm.mssm.edu/archs4

Genes (299):
NR5A2, AOC1, RP11-415I12.2, IL17B, FZD7, CGN, CCL25, HAND1, FSHR, SOX17, HNRNPCL1, RAB17, ABCC6P1, NR1H4, TPRX2, RFPL4A, LAPTM4A, JCAD, PRAMEF22, CALCR, DSG2, HHLA2, RP11-366M4.11, VN2R19P, IL11RA,
BAIAP2L1, BTN1A1, GATM, NECTIN2, RP11-561N12.2, SERTAD3, BAIAP2L2, CDX2, FZD5, LGR4, CTSV, FUT3, CLCA1, KLF5, CFAP58, SLC1A1, GNA11, SLC6A5, PRR15L, LGR5, AKR7A3, CXorf49B, CTNND1, B3GNT7, AMN,
TSPAN12, GCNT1, CLRN3, PRAMEF20, ZSCAN5B, ACE2, MYO5B, MYCT1, PRAP1, CXorf49, LEFTY1, RP11-265D19.6, IHH, SNAI1P1, RP11-758I14.3, TRABD2B, FGD6, RP11-1137G4.4, BAMBI, MYO1A, ARSL, TEX19, CPEB1, MAGEB3, CYP11A1,
GPATCH3, PRAMEF5, PTPRH, RP11-402P6.12, KLF17, MFSD2A, DPRX, RASL12, CLDN7, OVOL2, PDZRN3, MYOCD, ENPEP, HAPLN1, PRAMEF6, USH1C, RBMY1A1, RP11-1217F2.22, ATP1B3P1, PRSS8, CYP26A1, ADAM19, SLC5A9, DPPA3, HAS2,
MUC13, DUXB, C1DP2, RFPL4B, AC005682.6, CES2, PIP5K1B, YY1, DCPH1, MT-ND1, PITX2, CGNL1, RP11-432M8.17, CREB3L3, ACOX3, TRIM51BP, MUC2, PRAMEF25, CDR2, TAS1R1, GRPR, SPMIP9, PRAMEF4, TRIM75, IDH1,
LAMB1, HNRNPCL3, MBD3L3, P3H2, SLCO2A1, EOMES, CCNYL1, RHOBTB3, CDHR2, MISP, BPNT2, ROR2, GPC4, DUXA, DNAJC15, CCNE1, INAVA, MATR3, PRAMEF26, ZSCAN4, PRAMEF17, RP5-928E24.4, ADCY10, LEUTX, ZNF735,
ERBB4, SERPINB9, PLEKHA7, PPIC, SPG7, RFPL2, ARHGEF16, LIFR, ZNF534, YPEL2, PRAMEF14, TRIM53AP, XPNPEP2, FGF17, SSX2B, HIGD1A, ARL4D, SMARCA1, SSX4B, CTB-25J19.1, SOAT2, SELENOP, ATP8B1, PRAMEF11, BIK,
PRAMEF12, TPRX1, ZNF679, MKRN4P, RP11-341D18.2, FLNB, MYBPC3, GBA3, SIPA1L2, WWC2, PRAMEF18, GIPC2, WT1, NRBF2, SERINC5, FAM151A, LRIG3, FERMT2, PABPC4L, KHDC1P1, TM9SF3, KHDC1L, ALDOB, ZNF703, SMAD6,
EPCAM, LAPTM4B, SLC52A3, PRAMEF19, SERHL2, SSX4, KLHL15, KHDC3L, SLC39A5, PDCL3, FOXR1, TRIM60, GATA4, GATA5, NPPB, PRAMEF15, SLC2A3, PLSCR2, MOGAT2, BECN2, AMHR2, TSPAN8, PRAMEF9, SERPINA5, RP11-257K9.8,
CES5AP1, CDX1, CCKBR, RP11-88I21.1, MIXL1, PTGR1, COL5A2, MUC17, AP000349.2, B4GALT4, IL6ST, ADGRG7, ZIM3, TMEM92, SH3D19, NANOGNB, YRDC, ZNF280A, BRDT, ARGFX, SLC5A1, RP11-554D14.4, ARHGAP42, AURKC, CRB3,
DPEP1, CDHR5, MBD3L2, AP000349.1, ALG1L15P, GIP, OVCH2, NAA11, DACT2, VIL1, EPS8L3, PRAMEF27, AGL, HNRNPCL4, GUCY2C, TBX20, SERTAD1, SOX15, PDLIM1, BMP2, TCEAL9, ZNF723, HEPH, OOSP2, LEFTY2,
RP11-20I20.1, MAJIN, HNF4A, STT3B, ISX, PKD1L3, MMP15, TAFA3, PKP2, CER1, NUDT4, RP11-113C12.4, PRAMEF8, ITLN2, RP11-402P6.15, MEPE, DPPA3P2, SLC6A19, PWWP3B, HNRNPCL2, MAGEB17, MEP1A, LRRN4, COL18A1

Gene list: GATA6 human tf ARCHS4 coexpression
